# amyotrophic lateral sclerosis type 25

Organism: Danio rerio
Source: Alliance of Genome Resources disease annotations
Evidence codes: IEA electronic annotation

An amyotrophic lateral sclerosis that is characterized by rapidly progressive muscle weakness and death due to respiratory failure and that has material basis in heterozygous mutation in the KIF5A gene on chromosome 12q13. ALS25 may have a lower median age at onset (46.5 years) and longer median survival (10 years) than that found in epidemiologic studies (62.5 years and 20 to 30 months, respectively).

Associated genes (2):
- kif5aa (kinesin family member 5A, a): implicated via orthology, IEA based on KIF5A (Hsa)
- kif5ab (kinesin family member 5A, b): implicated via orthology, IEA based on KIF5A (Hsa)

Identifier: DOID:0081379
Synonyms: ALS25; amyotrophic lateral sclerosis 25; KIF5A-related amyotrophic lateral sclerosis
Parent terms: is a autosomal dominant disease; is a amyotrophic lateral sclerosis
